# metal resistance: increased (methylmercury chloride)

Organism: Saccharomyces cerevisiae S288C
Source: Saccharomyces Genome Database phenotype annotations

Genes whose perturbation gives this phenotype (34):
- CDC34 (SCF E2 ubiquitin-protein ligase catalytic subunit CDC34): overexpression, classical genetics PMID:11901211
- NNF2 (Nnf2p): null, systematic mutation set PMID:25074250
- BAR1 (aspartyl protease BAR1): null, systematic mutation set PMID:25074250
- VPS28 (ESCRT-I subunit protein VPS28): null, systematic mutation set PMID:25074250
- TRM1 (tRNA (guanine26-N2)-dimethyltransferase): null, systematic mutation set PMID:25074250
- UBC7 (E2 ubiquitin-conjugating protein UBC7): overexpression, classical genetics PMID:11901211
- VID28 (glucose-induced degradation complex subunit VID28): null, systematic mutation set PMID:25074250
- BUD22 (Bud22p): null, systematic mutation set PMID:25074250
- VPS68 (Vps68p): null, systematic mutation set PMID:25074250
- SNF8 (ESCRT-II subunit protein SNF8): null, systematic mutation set PMID:25074250
- ACO2 (aconitate hydratase ACO2): null, systematic mutation set PMID:25074250
- VPS45 (Vps45p): null, systematic mutation set PMID:25074250
- IRS4 (Irs4p): null, systematic mutation set PMID:25074250
- ACE2 (DNA-binding transcription factor ACE2): null, systematic mutation set PMID:25074250
- UBC4 (E2 ubiquitin-conjugating protein UBC4): overexpression, classical genetics PMID:11901211
- MET17 (bifunctional cysteine synthase/O-acetylhomoserine aminocarboxypropyltransferase MET17): null, systematic mutation set PMID:25074250
- VPS4 (AAA family ATPase VPS4): null, systematic mutation set PMID:25074250
- IZH3 (Izh3p): null, systematic mutation set PMID:25074250
- RAV2 (Rav2p): null, systematic mutation set PMID:25074250
- RRP8 (25S rRNA (adenine645-N1)-methyltransferase): null, systematic mutation set PMID:25074250
- NAM2 (leucine--tRNA ligase NAM2): null, systematic mutation set PMID:25074250
- ELA1 (elongin A): null, systematic mutation set PMID:25074250
- BRE5 (Bre5p): null, systematic mutation set PMID:25074250
- UBP16 (putative ubiquitin-specific protease UBP16): null, systematic mutation set PMID:25074250
- SAP190 (Sap190p): null, systematic mutation set PMID:25074250
- VPS63 (Vps63p): null, systematic mutation set PMID:25074250
- RPD3 (histone deacetylase RPD3): null, systematic mutation set PMID:25074250
- SKP2 (putative SCF ubiquitin ligase complex subunit SKP2): null, systematic mutation set PMID:25074250
- RNY1 (ribonuclease T2): null, systematic mutation set PMID:25074250
- VTA1 (Vta1p): null, systematic mutation set PMID:25074250
- ALD6 (aldehyde dehydrogenase (NADP(+)) ALD6): null, systematic mutation set PMID:25074250
- RPS0B (40S ribosomal protein uS2 RPS0B): null, systematic mutation set PMID:25074250
- MET31 (Met31p): null, systematic mutation set PMID:25074250
- GPP1 (glycerol-1-phosphatase GPP1): null, systematic mutation set PMID:25074250

Parent terms: is a metal resistance: increased
